hereditary sensory and autonomic neuropathy
Mus musculus, Alliance of Genome Resources disease annotations

A neuropathy characterized by axonal atrophy and degeneration, exclusively or predominantly affecting the sensory neurons, and variable autonomic dysfunction that has material basis in an inherited mutation. Loss of pain and temperature sensation is an early and predominant, but not universal, symptom.

Identifier: DOID:0050548
Synonyms: congenital sensory neuropathies; congenital sensory neuropathy; hereditary sensory and autonomic neuropathies; hereditary sensory neuropathies; hereditary sensory neuropathy; hereditary sensory radicular neuropathy
Parent terms: is a polyneuropathy; is a neuropathy; is a Nervous System Heredodegenerative Disorders; is a Nervous System Malformations
Child terms with annotated genes: autosomal recessive sensory neuropathy with spastic paraplegia (1); hereditary sensory and autonomic neuropathy type 5 (1); congenital insensitivity to pain with anhidrosis (1); cerebellar ataxia, neuropathy, and vestibular areflexia syndrome (1); hereditary sensory and autonomic neuropathy type 7 (1); hereditary sensory and autonomic neuropathy type 6 (1); hereditary sensory and autonomic neuropathy type 8 (1); hereditary sensory and autonomic neuropathy type 2 (3); hereditary sensory and autonomic neuropathy type 1 (6); Marsili syndrome (1); hereditary sensory and autonomic neuropathy type 9 (1); familial dysautonomia (2)
Evidence codes: IEA electronic annotation

Associated genes (7):
- Cct4 (chaperonin containing TCP1 subunit 4): implicated via orthology, IEA based on Cct4 (Rno)
- Dnmt1 (DNA methyltransferase 1): implicated via orthology, IEA based on DNMT1 (Hsa)
- Kif1a (kinesin family member 1A): implicated via orthology, IEA based on KIF1A (Hsa)
- Ntrk1 (neurotrophic tyrosine kinase, receptor, type 1): implicated via orthology, IEA based on NTRK1 (Hsa)
- Prdm12 (PR domain containing 12): implicated via orthology, IEA based on PRDM12 (Hsa)
- Sptlc1 (serine palmitoyltransferase, long chain base subunit 1): implicated via orthology, IEA based on Spt-I (Dme)
- Wnk1 (WNK lysine deficient protein kinase 1): implicated via orthology, IEA based on WNK1 (Hsa)

Further genes annotated to more specific terms (14):
- Atl1 (atlastin GTPase 1)
- Atl3 (atlastin GTPase 3)
- Cct5 (chaperonin containing TCP1 subunit 5)
- Dst (dystonin)
- Elp1 (elongator complex protein 1)
- Elp3 (elongator acetyltransferase complex subunit 3)
- Ngf (nerve growth factor)
- Retreg1 (reticulophagy regulator 1)
- Rfc1 (replication factor C (activator 1) 1)
- Scn11a (sodium channel, voltage-gated, type XI, alpha)
- Sptlc2 (serine palmitoyltransferase, long chain base subunit 2)
- Sptlc3 (serine palmitoyltransferase, long chain base subunit 3)
- Tecpr2 (tectonin beta-propeller repeat containing 2)
- Zfhx2 (zinc finger homeobox 2)
